Organism: Escherichia coli K-12
Source: Gene Ontology annotations
Aspect: cellular component
Evidence codes: IBA biological aspect of ancestor; IDA direct assay; IEA electronic annotation; IPI physical interaction

Genes annotated directly (4):
- uvrA (UvrABC excision nuclease subunit A): part of, IDA PMID:12145219; IPI PMID:12145219; IEA
- cho: part of, IBA
- uvrC (UvrABC excision nuclease subunit C): part of, IDA PMID:12145219; IPI PMID:12145219; IEA; IBA
- uvrB (UvrABC excision nuclease subunit B): part of, IPI PMID:10631326; IDA PMID:12145219; IPI PMID:12145219; IEA; 1 more

GO term: excinuclease repair complex
Any of the protein complexes formed by the UvrABC excinuclease system, which carries out nucleotide excision repair. Three different complexes are formed by the 3 proteins as they proceed through the excision repair process. First a complex consisting of two A subunits and two B subunits bind DNA and unwind it around the damaged site. Then, the A subunits disassociate leaving behind a stable complex between B subunits and DNA. Now, subunit C binds to this B+DNA complex and causes subunit B to nick the DNA on one side of the complex while subunit C nicks the DNA on the other side of the complex. DNA polymerase I and DNA ligase can then repair the resulting gap.
Identifier: GO:0009380
Synonyms: excinuclease ABC complex; UvrABC excinuclease complex
Parent terms: is a endodeoxyribonuclease complex; is a DNA repair complex
